GPS2
Homo sapiens, miEAA, NPInter mature

microRNAs (19):
hsa-miR-15b-5p, hsa-miR-212-5p, hsa-miR-424-5p, hsa-miR-16-1-3p, hsa-miR-146a-3p, hsa-miR-146b-5p, hsa-miR-1271-3p, hsa-miR-326, hsa-miR-503-3p, hsa-miR-497-3p, hsa-miR-330-3p, hsa-miR-324-3p, hsa-miR-182-3p, hsa-miR-7153-5p, hsa-miR-193b-3p, hsa-miR-6835-3p, hsa-miR-195-3p, hsa-miR-22-3p, hsa-miR-96-5p
